# WZ4002

Organism: Homo sapiens
Source: DSigDB
Evidence: kinase inhibitor profiling, LINCS panel

Targets (63):
- CHEK1 (checkpoint kinase 1): 7.0% of control activity at 10uM
- KIT (KIT proto-oncogene, receptor tyrosine kinase): 13.0% of control activity at 10uM
- DCLK3 (doublecortin like kinase 3): 0.4% of control activity at 10uM
- DCLK1 (doublecortin like kinase 1): 1.0% of control activity at 10uM
- RIPK1 (receptor interacting serine/threonine kinase 1): 9.4% of control activity at 10uM
- MAPK7 (mitogen-activated protein kinase 7): 4.0% of control activity at 10uM
- CAMKK2 (calcium/calmodulin dependent protein kinase kinase 2): 10.0% of control activity at 10uM
- PRKD1 (protein kinase D1): 12.0% of control activity at 10uM
- STK17A (serine/threonine kinase 17a): 1.6% of control activity at 10uM
- BTK (Bruton tyrosine kinase): 0.1% of control activity at 10uM
- PHKG1 (phosphorylase kinase catalytic subunit gamma 1): 7.7% of control activity at 10uM
- EIF2AK4 (eukaryotic translation initiation factor 2 alpha kinase 4): 0.4% of control activity at 10uM
- NEK6 (NIMA related kinase 6): 9.0% of control activity at 10uM
- TTK (TTK protein kinase): 2.0% of control activity at 10uM
- PRKD3 (protein kinase D3): 10.0% of control activity at 10uM
- EGFR (epidermal growth factor receptor): 0.4% of control activity at 10uM; 0.1% of control activity at 10uM; 0.0% of control activity at 10uM; 0.3% of control activity at 10uM
- MARK3 (microtubule affinity regulating kinase 3): 7.8% of control activity at 10uM
- AAK1 (AP2 associated kinase 1): 7.0% of control activity at 10uM
- ULK1 (unc-51 like autophagy activating kinase 1): 1.6% of control activity at 10uM
- MARK1 (microtubule affinity regulating kinase 1): 11.0% of control activity at 10uM
- ALK (ALK receptor tyrosine kinase): 0.7% of control activity at 10uM
- FLT3 (fms related receptor tyrosine kinase 3): 0.9% of control activity at 10uM; 0.8% of control activity at 10uM; 0.3% of control activity at 10uM; 4.0% of control activity at 10uM
- CSF1R (colony stimulating factor 1 receptor): 14.0% of control activity at 10uM
- ULK2 (unc-51 like autophagy activating kinase 2): 2.0% of control activity at 10uM
- TNK1 (tyrosine kinase non receptor 1): 1.8% of control activity at 10uM
- IGF1R (insulin like growth factor 1 receptor): 7.4% of control activity at 10uM
- MAPK10 (mitogen-activated protein kinase 10): 13.0% of control activity at 10uM
- ROS1 (ROS proto-oncogene 1, receptor tyrosine kinase): 5.0% of control activity at 10uM
- GAK (cyclin G associated kinase): 0.5% of control activity at 10uM
- FGFR1 (fibroblast growth factor receptor 1): 10.0% of control activity at 10uM
- PIP5K1A (phosphatidylinositol-4-phosphate 5-kinase type 1 alpha): 11.0% of control activity at 10uM
- DCLK2 (doublecortin like kinase 2): 0.5% of control activity at 10uM
- CLK4 (CDC like kinase 4): 12.0% of control activity at 10uM
- DAPK3 (death associated protein kinase 3): 7.4% of control activity at 10uM
- PDGFRB (platelet derived growth factor receptor beta): 11.0% of control activity at 10uM
- MELK (maternal embryonic leucine zipper kinase): 14.0% of control activity at 10uM
- LTK (leukocyte receptor tyrosine kinase): 3.6% of control activity at 10uM
- ERBB4 (erb-b2 receptor tyrosine kinase 4): 0.3% of control activity at 10uM
- NUAK1 (NUAK family kinase 1): 0.7% of control activity at 10uM
- PHKG2 (phosphorylase kinase catalytic subunit gamma 2): 3.5% of control activity at 10uM
- ITK (IL2 inducible T cell kinase): 0.6% of control activity at 10uM
- RIOK2 (RIO kinase 2): 12.0% of control activity at 10uM
- PTK2 (protein tyrosine kinase 2): 0.1% of control activity at 10uM
- SRPK3 (SRSF protein kinase 3): 8.4% of control activity at 10uM
- NEK7 (NIMA related kinase 7): 12.0% of control activity at 10uM
- MKNK2 (MAPK interacting serine/threonine kinase 2): 2.0% of control activity at 10uM
- STK33 (serine/threonine kinase 33): 1.3% of control activity at 10uM
- CLK1 (CDC like kinase 1): 13.0% of control activity at 10uM
- ERBB2 (erb-b2 receptor tyrosine kinase 2): 1.8% of control activity at 10uM
- PLK4 (polo like kinase 4): 0.2% of control activity at 10uM
- BLK (BLK proto-oncogene, Src family tyrosine kinase): 0.8% of control activity at 10uM
- BMX (BMX non-receptor tyrosine kinase): 8.6% of control activity at 10uM
- FES (FES proto-oncogene, tyrosine kinase): 11.0% of control activity at 10uM
- FER (FER tyrosine kinase): 11.0% of control activity at 10uM
- TEC (tec protein tyrosine kinase): 6.6% of control activity at 10uM
- ULK3 (unc-51 like kinase 3): 12.0% of control activity at 10uM
- PRKD2 (protein kinase D2): 15.0% of control activity at 10uM
- CHEK2 (checkpoint kinase 2): 8.8% of control activity at 10uM
- NUAK2 (NUAK family kinase 2): 0.3% of control activity at 10uM
- INSRR (insulin receptor related receptor): 13.0% of control activity at 10uM
- RPS6KA1 (ribosomal protein S6 kinase A1): 12.0% of control activity at 10uM
- AURKC (aurora kinase C): 4.5% of control activity at 10uM
- JAK3 (Janus kinase 3): 0.4% of control activity at 10uM
